Organism: Homo sapiens
Source: Enrichr library DepMap CRISPR GeneDependency CellLines 2023
Set type: genes whose CRISPR knockout reduces the fitness of a cancer cell line
Resource: https://depmap.org/

Genes (416):
ACD, ADAT2, ADAT3, ADSS2, AGAP9, AHCYL1, AIFM1, ALDH18A1, ALDOC, ALG10B, ANKRD11, APH1A, ARHGAP11A, ARMC5, ARPC2, ASH1L, ASPM, ATG9A, ATIC, ATMIN, ATP5MG, ATXN10, BAP1, BARD1, BAZ1B,
BCAR1, BCS1L, BET1, BHLHE41, BICDL2, BMAL2, BOD1L1, BRAT1, BRD2, BRK1, BRMS1, BRPF1, C18ORF21, C1D, C8orf33, C9orf78, CA5A, CAB39, CACNB3, CARM1, CBFB, CBLL1, CCDC12, CCND3, CD2BP2,
CDCA3, CDIN1, CDK5RAP3, CDK6, CDS2, CENPO, CENPP, CEP135, CEP350, CHAMP1, CHST8, CNOT11, CNOT9, CNPY2, COASY, COIL, COL1A1, COP1, COXFA4, CPAMD8, CPAP, CPD, CRIPT, CRK, CRYGD,
CSDE1, CSH2, CTAGE9, CTBP2, CTC1, CUL2, CWF19L1, CXXC1, CYFIP1, DAXX, DCTN1, DDA1, DDRGK1, DET1, DHX35, DLD, DLGAP5, DLST, DNAAF5, DNAI7, DNAJB6, DNLZ, DOCK5, DOCK6, DPH1,
DPH2, DPY30, DROSHA, DYNC1LI2, DYRK1A, EAF1, EFR3A, EIF3L, EIF5AL1, EIF5B, ELAVL1, ELMO2, ENO1, EPOP, ERCC6L, ESCO2, FAAP100, FAAP20, FAAP24, FADD, FAR2, FASN, FGFR1OP2, FLII, FOSL1,
FOXK1, FOXM1, FPGS, FRG2C, FUBP1, FURIN, GART, GGA3, GGNBP2, GLMN, GLS, GMNN, GNB1, GNB2, GNPNAT1, GOLGA8R, H2AC7, HAO2, HAPLN2, HAPLN4, HCFC1R1, HEATR3, HEXIM1, HNF1A, HNRNPA1,
HNRNPA1L2, HNRNPD, HSBP1, HUS1, ICE2, ICMT, ID1, IDH3A, IGF1R, ILK, IMMT, IMPDH2, INS, INTS10, INTS14, INTS15, IPPK, IRS1, ISCA1, ISYNA1, ITGAV, ITGB5, ITPK1, JMJD6, JUNB,
KAT6A, KATNB1, KDM8, KDSR, KHSRP, KIF22, KIFC1, KLF5, KMT2B, KMT2D, KMT2E, KPNA2, KRAS, KRTAP10-9, KRTAP5-1, KRTAP5-3, LAMTOR4, LARP1, LARP4, LARP7, LCE1B, LCMT1, LENG1, LIAS, LIN7C,
LMNTD1, LPA, LRRC37A2, LSM12, MAPKAPK5, MARK2, MCMBP, MEAF6, MED10, MED24, METTL15, MKI67, MMACHC, MPI, MRE11, MRPL12, MRPL28, MRPS25, MRPS35, MRPS7, MSL1, MTHFD1, MTIF2, MTR, MUC20,
MYBL2, MYL12A, MYO1H, MYRF, MZF1, NACA2, NAF1, NAMPT, NCDN, NCKAP1, NCOA4, NCSTN, NDE1, NDUFA13, NFRKB, NKAPD1, NKTR, NME2, NMNAT1, NONO, NSMCE1, NSMCE2, NSRP1, NUDT16L1, NUP35,
NUP37, NUP58, NXT1, ODR4, OLFML3, OR2T2, OR4C46, OR6C6, ORC3, OST4, PDCD6, PDCL3, PDK2, PFAS, PGM3, PIAS1, PIK3CA, PMM2, PNISR, PNKP, POLR1G, POM121, POT1, PPA2, PPCDC,
PPIH, PPP6C, PRDM10, PRDX2, PRKRIP1, PRRC2A, PRUNE1, PSENEN, PSMG1, PTBP1, PTDSS1, PTK2, PTPN1, PXN, RAB10, RAB6A, RABIF, RAC3, RAF1, RANBP1, RB1CC1, RBIS, RBM12, RBM18, RBSN,
RCOR2, RDM1, RFC1, RFK, RHBDF1, RHPN1, RNF40, RPIA, RPL41, RPRD1B, RPRD2, RRAGA, RRAGC, RSAD1, RSPH9, SAMD4B, SCAF1, SCYL1, SDHAF2, SETD2, SFTA2, SGCA, SHLD2, SHOC2, SINHCAF,
SIVA1, SLC20A1, SLC25A10, SLC25A22, SLC25A5, SLC2A1, SLC3A2, SLC4A7, SLF2, SLX4, SNRNP48, SNRPA, SP1, SP2, SPAG5, SRC, SRRD, SRRM2, STAMBP, STK11, STT3A, TACC3, TADA2A, TAF13, TAF1D,
TBL1XR1, TCERG1, TDG, TEAD3, TEN1, TEPSIN, TFAP4, THAP5, THOC6, THRAP3, TIAL1, TIMM17A, TIMM8A, TKT, TLN1, TPRKB, TRAF2, TRIP13, TRMT10C, TRMT6, TSC22D2, TSEN34, TSPYL5, TUBB4B, TWNK,
UAP1, UBA5, UBA6, UBAP2L, UBE2H, UBE2S, UBE2Z, UBIAD1, UCHL5, UFC1, UFL1, UFM1, UFSP2, UGP2, UTP14A, UXS1, VASP, VEZF1, VEZT, VMA21, VPS16, VPS45, VPS4A, VTI1B, WAC,
WASF2, WBP1L, WBP4, WRN, WWTR1, YEATS2, YJEFN3, YME1L1, ZBTB7A, ZC3H13, ZC3H3, ZNF143, ZNF98, ZNHIT1, ZRANB2, ZZZ3

Gene list: TCC-PAN2
